Organism: Canis lupus familiaris
Source: Gene Ontology annotations
Aspect: biological process
Evidence codes: IEA electronic annotation; ISS sequence or structural similarity

Genes annotated directly (2):
- MIP (major intrinsic protein of lens fiber): involved in, ISS; IEA
- STK39 (serine/threonine kinase 39): involved in, IEA

GO term: maintenance of lens transparency
A homeostatic process in which the lens is maintained in a highly refractive, transparent state to allow for optimal focusing of light on the retina.
Identifier: GO:0036438
Synonyms: maintenance of ocular lens transparency; preservation of lens transparency
Parent terms: is a tissue homeostasis
